# AGTR2

Organism: Homo sapiens
Source: miEAA, miRTarBase mature

microRNAs (11):
hsa-miR-5706 hsa-miR-1468-3p hsa-miR-548p hsa-miR-1299 hsa-miR-4782-5p hsa-miR-516b-5p hsa-miR-124-3p hsa-miR-6839-5p hsa-miR-378j hsa-miR-142-3p hsa-miR-148b-3p
